Gene list: GOBP_THYROID_HORMONE_RECEPTOR_SIGNALING_PATHWAY
Species: Mus musculus
Database: MSigDB 2026.2.Mm, GO biological process
Description: thyroid hormone receptor signaling pathway
Exact source: GO:0002154

Members (9):
Rxra, Thrb, Prcp, Ncor1, Psmc3ip, Gphb5, Med1, Ncoa1, Thra
